Regulation of Intracellular Transport (GO:0032386)
Homo sapiens, Enrichr library GO Biological Process 2026

Set type: genes annotated to a Gene Ontology biological process
Resource: http://www.geneontology.org/

Genes (62):
- MAP2K2 (mitogen-activated protein kinase kinase 2)
- SEPTIN8 (septin 8)
- LAMP1 (lysosome associated membrane protein 1)
- DYNLRB2 (dynein light chain roadblock-type 2)
- NDEL1 (nudE neurodevelopment protein 1 like 1)
- RAB11A (RAB11A, member RAS oncogene family)
- RINT1 (RAD50 interactor 1)
- DYNLRB1 (dynein light chain roadblock-type 1)
- MYBPC3 (myosin binding protein C3)
- CRYAA (crystallin alpha A)
- NUMA1 (nuclear mitotic apparatus protein 1)
- HAP1 (huntingtin associated protein 1)
- DYNLL1 (dynein light chain LC8-type 1)
- NEFH (neurofilament heavy chain)
- CRYAB (crystallin alpha B)
- TTC21B (tetratricopeptide repeat domain 21B)
- SH3TC2 (SH3 domain and tetratricopeptide repeats 2)
- NUP214 (nucleoporin 214)
- MAPK3 (mitogen-activated protein kinase 3)
- MAP2K1 (mitogen-activated protein kinase kinase 1)
- DYNC1LI2 (dynein cytoplasmic 1 light intermediate chain 2)
- DYNLL2 (dynein light chain LC8-type 2)
- CHMP3 (charged multivesicular body protein 3)
- TMED2 (transmembrane p24 trafficking protein 2)
- DYNLT2B (dynein light chain Tctex-type 2B)
- RAB11FIP3 (RAB11 family interacting protein 3)
- DENND10 (DENN domain containing 10)
- MON2 (MON2 regulator of endosome-to-Golgi trafficking)
- MAP2 (microtubule associated protein 2)
- DYNLT1 (dynein light chain Tctex-type 1)
- DYNC1H1 (dynein cytoplasmic 1 heavy chain 1)
- SPAG5 (sperm associated antigen 5)
- TMEM53 (transmembrane protein 53)
- USP7 (ubiquitin specific peptidase 7)
- LCP1 (lymphocyte cytosolic protein 1)
- RBM4 (RNA binding motif protein 4)
- GAS1 (growth arrest specific 1)
- PTPN1 (protein tyrosine phosphatase non-receptor type 1)
- DOP1B (DOP1 leucine zipper like protein B)
- TMEM97 (transmembrane protein 97)
- INPP5F (inositol polyphosphate-5-phosphatase F)
- MAPK1 (mitogen-activated protein kinase 1)
- DYNC1I1 (dynein cytoplasmic 1 intermediate chain 1)
- RNF139 (ring finger protein 139)
- RAB11B (RAB11B, member RAS oncogene family)
- DNAJC13 (DnaJ heat shock protein family (Hsp40) member C13)
- LRRK2 (leucine rich repeat kinase 2)
- MYLK2 (myosin light chain kinase 2)
- DYNC1LI1 (dynein cytoplasmic 1 light intermediate chain 1)
- GRIPAP1 (GRIP1 associated protein 1)
- ATP9A (ATPase phospholipid transporting 9A)
- DYNLT3 (dynein light chain Tctex-type 3)
- SHISA5 (shisa family member 5)
- PLA2G3 (phospholipase A2 group III)
- ATP13A2 (ATPase cation transporting 13A2)
- YIPF5 (Yip1 domain family member 5)
- SRC (SRC proto-oncogene, non-receptor tyrosine kinase)
- MX2 (MX dynamin like GTPase 2)
- DYNC1I2 (dynein cytoplasmic 1 intermediate chain 2)
- AAAS (aladin WD repeat nucleoporin)
- SCFD1 (sec1 family domain containing 1)
- MLC1 (modulator of VRAC current 1)
